# lymph node follicle

Organism: Mus musculus
Source: Alliance of Genome Resources curated wild-type expression
Aspect: anatomical structure

Genes expressed here (7):
- Cenpu (centromere protein U): (TS28, RNA in situ) PMID:23724000
- Parp9 (poly (ADP-ribose) polymerase family, member 9): (TS28, RNA in situ) PMID:18069692
- Dtx3l (deltex 3-like, E3 ubiquitin ligase): (TS28, RNA in situ) PMID:18069692
- Parp1 (poly (ADP-ribose) polymerase family, member 1): (TS28, RNA in situ) PMID:18069692
- Cd248 (CD248 antigen, endosialin): (TS28, immunohistochemistry) PMID:17628549
- Il7 (interleukin 7): (TS28, knock-in reporter) PMID:22786774
- Parp14 (poly (ADP-ribose) polymerase family, member 14): (TS28, RNA in situ) PMID:18069692

Further genes annotated to more specific terms (1):
- Ms4a3 (membrane-spanning 4-domains, subfamily A, member 3)

Identifier: EMAPA:35527
Parent terms: part of lymph node
Child terms with annotated genes: lymph node secondary follicle (1)
